spondylometaphyseal dysplasia Algerian type
Xenopus laevis, Alliance of Genome Resources disease annotations

A spondylometaphyseal dysplasia characterized by a short trunk and severe genu valgum and that has material basis in heterozygous mutation in the COL2A1 gene on chromosome 12q13.

Identifier: DOID:0112296
Synonyms: SMDALG; spondylometaphyseal dysplasia, Schmidt type; spondylometaphyseal dysplasia with severe genu valgum
Parent terms: is a spondylometaphyseal dysplasia
Evidence codes: IEA electronic annotation

Associated genes (2):
- col2a1.S (collagen, type II, alpha 1 S homeolog): implicated via orthology, IEA based on COL2A1 (Hsa)
- col2a1.L (collagen, type II, alpha 1 L homeolog): implicated via orthology, IEA based on COL2A1 (Hsa)
